Gene set: negative regulation of MAPK cascade (GO:0043409)
Species: Danio rerio
Database: FishEnrichr library GO Biological Process GeneRIF Predicted zscore
Set type: genes predicted for the term from their co-expression with genes already linked to it

Genes (121):
ctbp1 tbx16 pcna cdc25b esco2 ctcf panx1a ttk etv4 spns1 pip5k1aa ctnna1 tbp tor1 cfdp1 prmt6 foxh1 gdf3 cyp26a1 cyp11a1.1 vangl2 racgap1 smyd5 irag2 gna13b
ddx27 tdgf1 unga her7 ncaph med24 sall4 pias4a tp53 uhrf1 smarcc1a atp2b1a lbr sox19a rad21a gspt1l epb41l5 nipblb vgll4l sp5l stm hcfc1a snai1a vox rarab
cxcr4a plrg1 bmp2b elavl1a chd7 smarca4a hdac1 nanog ctnnb2 brd2a ccnd1 snu13b sox11b cnot8 her5 metap2b smad5 wdr18 eif4ebp3l snw1 pou5f3 gle1 larp7 dtl ddx39ab
wnt11 cdk2 fbl nucleolin her1 lpar2b dkc1 asb11 sfrp1a nolc1 slc16a1b apela znf574 gdf9 akap12b rap1aa ryk ncapd2 orai1b dhx16 cenpw ssrp1a rac1a prim1 mych
dvl2 porcnl cdk9 cdt1 foxi1 id1 ezh2 ror2 tbxta slc43a1a aurka leo1 gpc4 pak4 ccne1 avd bmp7a sox3 vrtn desi2 sae1
